histone H3K4 acetyltransferase activity
Drosophila melanogaster, Gene Ontology annotations

Catalysis of the reaction: acetyl-CoA + histone H3 L-lysine (position 4) = CoA + histone H3 N6-acetyl-L-lysine (position 4).

Identifier: GO:0044016
Synonyms: histone acetylase activity (H3-K4 specific); histone acetyltransferase activity (H3-K4 specific); histone H3-K4 acetyltransferase activity; histone lysine N-acetyltransferase activity (H3-K4 specific)
Parent terms: is a histone H3 acetyltransferase activity
Aspect: molecular function
Evidence codes: IDA direct assay

Complexes and other annotated entities (1):
- Trithorax acetylation complex 1: enables, IDA PMID:14979030
